Organism: Mus musculus
Source: CellMarker 2.0
Tissue: Brain
Condition: normal

Marker genes (2):
- Neurod1 (neurogenic differentiation 1): experiment (PMID 30635555)
- Sema3c (sema domain, immunoglobulin domain (Ig), short basic domain, secreted, (semaphorin) 3C): experiment (PMID 30635555)

Cell type: Migrating neuron, Brain
Papers: Single-cell transcriptomic analysis of mouse neocortical development. Nature communications 2019 (PMID 30635555)
